# THAP10 (THAP domain containing 10)

Organism: Homo sapiens
Source: ChEA3, GTEx co-expression library
Content: the 300 genes whose expression follows the factor's most closely across GTEx samples

Co-expressed genes (300):
SMIM13, OTUD6B-AS1, AASDHPPT, TRIM23, GPRASP3, KIFBP, NKIRAS1, BEND6, HDHD2, MAPK9, CAMTA1, KBTBD6, PRKACB, NAP1L2, TSPYL4, BOLA3-DT, MRFAP1L1, FUNDC1, DYNC1I1, DYNLL2, OCIAD1, GLRB, DNM1L, TSLIG3B, PREPL,
FBXW11, MATR3, DNM3, LINC01963, CEP15, RIPPLY2, SCOC, ANK2, GDAP1, NAPG, KLC1, DNAJC6, ZNF285, MAGEE1, ACTR6, RGS7, ZNF883, RALYL, TCEAL7, UBQLN2, MTMR7, GET1, SCAMP1, GDPD1, SCN2B,
UBE2V2, PFN2, SYT11, WDR7, CLASP2, SNHG33, NAP1L3, MTMR9, SMIM8, FAM168A, TMEM161B-DT, LRRTM2, ARMC1, PRNP, CORO2B, CADM2, LINC00641, NALCN, ASF1A, PWAR6, ANKRD46, PPP1R3F, KCTD8, BTBD8, TSPYL1,
KHDC1, KIF3A, EID2B, SERINC1, MAPRE2, CTXN2, ARL3, SLC6A15, KCNIP4, SV2A, CALM1, FAM169A, SCRN1, ZIM2-AS1, SKA2, HMGCLL1, FRRS1L, RAB39B, AAK1, KIAA0408, FAM217B, BRINP1, NGRN, FAM131B, MAPT,
CACNG7, MOAP1, APBB1, SNAP91, TMEFF1, MEGF8, PABPC1L2A, ATP9A, MTCL3, MICU3, SNAP25-AS1, FMN2, CLVS1, NAPB, KCNJ9, GABRG2, SLC35B4, KRT222, ATP6V1G2, AKAP11, MYO5A, MZT1, RIMKLA, RTN1, USP46,
WASF3, MAP7D2, ARL6, MBLAC2, EFR3B, ENOPH1, PHAX, GRIA4, CHST10, ZNF470, RTN4, ANKS1B, PCDHA1, CLIP3, KIF1B, FAIM2, DPYSL2, KIFAP3, PNMA8A, FAM50B, CNKSR2, MYT1L, JAKMIP2, ZFP1, CNTN1,
CELF4, SLC30A9, GPR158, PABPC1L2B, AMIGO1, DYNC1H1, MLLT11, CDH10, GPM6A, MOCS2, TRIM37, ADAM23, VSTM2B, MSANTD4, YWHAE, GALNT13, GTF2H5, OLFM3, VBP1, NDRG3, MAGEE2, EID2, CEND1, PHYHIPL, GRIA2,
YWHAG, B4GAT1, ADGRB3, MRFAP1, SLC35F3, GABRB2, TMEM240, TMEM126B, TERF2IP, PURG, INA, MAP1B, FRMD5, TSPAN7, TTC7B, NDRG4, TOGARAM1, KIF21A, ATL1, GPR137C, TAGLN3, ATP2B3, ZFR, MAP9, WSB2,
COA5, OPCML, RAB6A, HTR5A, TRAM1L1, SLC12A5, KIF3C, PTPRD, RUNDC3B, BEX4, BTRC, STMN2, GDAP1L1, ABI2, NUDCD3, REEP2, LGI1, PPP5D1P, SYT3, ARL6IP1, LHFPL4, POLR3F, HTR5A-AS1, LSAMP, NKAPD1,
ZNF542P, NMNAT2, ADD2, TMEM14A, LANCL1, BMERB1, KIF5C, SEPTIN3, ACTL6B, LANCL2, CDK5R1, ATP6V0E2, TTBK1, CNTNAP2, FRMPD4, APBA2, MORN4, NCAM1, SCAMP5, B4GALNT1, APBA1, LINC02693, SLC7A14, KBTBD11, GNG3,
ZNF365, BRMS1L, PAK5, NRCAM, GPR158-AS1, FAM168B, SUGT1, SERP2, NSF, SLC4A10, CDIP1, ELAVL3, SLC9A6, FSD1, GABRA1, TPPP, MAP1A, DENND5B, NLGN1, ZBTB41, KCNA2, TRAPPC6B, ASTN1, FSD1L, LRRTM3,
MKKS, INPP5F, C1orf216, PSMD10, H2AZ2, ATP6V1E1, KIAA1549L, TRIM2, RAPGEF4-AS1, RAB3A, SH3GL2, GNPDA2, CSMD2, PSD3, FAM241B, SKP1, GPRASP2, LMBRD2, SULT4A1, ARHGEF9, NTPCR, ABHD14A, ITFG1, CNRIP1, ASIC1
